GO Molecular Function Annotations 2025
Organism: Homo sapiens
Source: Harmonizome
curated annotations of genes with molecular functions

CDC42EP3 (cytoskeletal regulatory protein binding; Interacting selectively and non-covalently with any protein involved in modulating the reorganization of the cytoskeleton. (Gene Ontology, GO_0005519))
PIH1D1, UBTF (RNA polymerase I cis-regulatory region sequence-specific DNA binding)
CYP1A1, CYP4A11, CYP4A22, CYP4F11, CYP4F2, CYP4F3 (fatty acid omega-hydroxylase activity)
EHHADH, HADH, HADHA, HADHB, HSD17B10, HSD17B4 (3-hydroxyacyl-CoA dehydrogenase activity; Catalysis of the reaction: (S)-3-hydroxyacyl-CoA + NAD+ = 3-oxoacyl-CoA + NADH + H(+). (Gene Ontology, GO_0003857))
MOGAT2 (alpha-1,6-mannosylglycoprotein 2-beta-N-acetylglucosaminyltransferase activity; Catalysis of the reaction: UDP-N-acetyl-D-glucosamine + alpha-D-mannosyl-1,6-(N-acetyl-beta-D-glucosaminyl-1,2-alpha-D-mannosyl-1,3)-beta-D-mannosyl-R = UDP + N-acetyl-beta-D-glucosaminyl-1,2-alpha-D-mannosyl-1,6-(N-acetyl-beta-D-glucosaminyl-1,2-alpha-D-mannosyl-1,3)-beta-D-mannosyl-R. (Gene Ontology, GO_0008455))
SLC10A1, SLC10A2, SLC10A3, SLC10A4, SLC10A5, SLC10A6 (bile acid:sodium symporter activity; Catalysis of the transfer of a solute or solutes from one side of a membrane to the other according to the reaction: bile acid(out) + Na+(out) = bile acid(in) + Na+(in). (Gene Ontology, GO_0008508))
SLC28A1, SLC28A2, SLC28A3, SLC29A1 (nucleoside:sodium symporter activity; Catalysis of the transfer of a solute or solutes from one side of a membrane to the other according to the reaction: nucleoside(out) + Na+(out) = nucleoside(in) + Na+(in). (Gene Ontology, GO_0005415))
GBGT1 (globoside alpha-N-acetylgalactosaminyltransferase activity; Catalysis of the reaction: N-acetyl-D-galactosaminyl-(1,3)-D-galactosyl-(1,4)-D-galactosyl-(1,4)-D-glucosylceramide + UDP-N-acetylgalactosamine = N-acetyl-D-galactosaminyl-N-acetyl-D-galactosaminyl-(1,3)-D-galactosyl-(1,4)-D-galactosyl-(1,4)-D-glucosylceramide + UDP. (Gene Ontology, GO_0047277))
SLC13A2, SLC13A3, SLC13A5, SLC16A1, SLC25A10 (succinate transmembrane transporter activity; Catalysis of the transfer of succinate, the dianion of ethane dicarboxylic acid, from one side of the membrane to the other. (Gene Ontology, GO_0015141))
PFKFB1, PFKFB2, PFKFB3, PFKFB4, TIGAR (fructose-2,6-bisphosphate 2-phosphatase activity; Catalysis of the reaction: D-fructose 2,6-bisphosphate + H2O = D-fructose-6-phosphate + phosphate. (Gene Ontology, GO_0004331))
SLC11A1, SLC11A2, SLC30A5, SLC39A14 (cadmium ion transmembrane transporter activity; Catalysis of the transfer of cadmium (Cd) ions from one side of a membrane to the other. (Gene Ontology, GO_0015086))
SLC4A10, SLC4A4, SLC4A5, SLC4A7, SLC4A8, SLC4A9 (sodium:bicarbonate symporter activity; Catalysis of the transfer of a solute or solutes from one side of a membrane to the other according to the reaction: Na+(out) + HCO3-(out) = Na+(in) + HCO3-(in). (Gene Ontology, GO_0008510))
SLC25A18, SLC25A22, SLC32A1, SLC36A1, SLC36A2, SLC36A3 (amino acid:proton symporter activity)
ATIC, MTHFD1, MTHFD2, MTHFD2L (cyclohydrolase activity; Catalysis of the hydrolysis of any non-peptide carbon-nitrogen bond in a cyclic amidine, a compound of the form R-C(=NH)-NH2, in a reaction that involves the opening of a ring. (Gene Ontology, GO_0019238))
SLC16A7, SLC46A1, SLC46A2, SLC4A4, SLC5A12 (symporter activity; Enables the active transport of a solute across a membrane by a mechanism whereby two or more species are transported together in the same direction in a tightly coupled process not directly linked to a form of energy other than chemiosmotic energy. (Gene Ontology, GO_0015293))
TIMM22, TOMM20, TOMM20L, TOMM22, TOMM70 (mitochondrion targeting sequence binding)
CEMIP, KCNIP2, KDELR1, KDELR2, KDELR3 (ER retention sequence binding; Interacting selectively and non-covalently with an endoplasmic reticulum (ER) retention sequence, a specific peptide sequence that ensures a protein is retained within the ER. (Gene Ontology, GO_0046923))
NUDT10, NUDT11, NUDT3, NUDT4, NUDT4B (bis(5'-adenosyl)-hexaphosphatase activity)
FCGR1A, FCGR2A, FCGR2B, FCGR2C, FCGR3B, LOC124905743 (IgG receptor activity; Combining with an immunoglobulin of an IgG isotype via the Fc region, and transmitting the signal from one side of the membrane to the other to initiate a change in cell activity. (Gene Ontology, GO_0019770))
SMARCA1, SMARCA2, SMARCA4, SMARCA5, SMARCAD1 (nucleosome array spacer activity)
SLC25A26, SLC28A2, SLC29A1, SLC29A2 (purine nucleoside transmembrane transporter activity; Catalysis of the transfer of a purine nucleoside, a purine base covalently bonded to a ribose or deoxyribose sugar, from one side of a membrane to the other. (Gene Ontology, GO_0015211))
RSF1, SMARCA1, SMARCA2, SMARCA4, SMARCA5, SMARCAD1 (histone octamer slider activity)
SLC16A1, SLC16A3, SLC16A7, SLC16A8, SLC5A12 (lactate transmembrane transporter activity; Catalysis of the transfer of lactate from one side of the membrane to the other. Lactate is 2-hydroxypropanoate, CH3-CHOH-COOH; L(+)-lactate is formed by anaerobic glycolysis in animal tissues, and DL-lactate is found in sour milk, molasses and certain fruit juices. (Gene Ontology, GO_0015129))
EMILIN1, ITGA9, ITGB1, MADCAM1, SVEP1 (integrin binding involved in cell-matrix adhesion; Any integrin binding that occurs as part of the process of cell-matrix adhesion. (Gene Ontology, GO_0098640))
SLC28A1, SLC29A1, SLC29A2, SLC29A3 (cytidine transmembrane transporter activity)
ENPP7, SMPD1, SMPD2, SMPD3, SMPDL3A (sphingomyelin phosphodiesterase activity; Catalysis of the reaction: H(2)O + sphingomyelin = ceramide + choline phosphate + H(+). (Gene Ontology, GO_0004767))
SLC19A2, SLC19A3, SLC22A2, SLC25A19, SLC44A4, SLC47A1 (thiamine transmembrane transporter activity; Catalysis of the transfer of thiamine from one side of the membrane to the other. Thiamine is vitamin B1, a water soluble vitamin present in fresh vegetables and meats, especially liver. (Gene Ontology, GO_0015234))
ADPRM, NUDT5, NUDT6, NUDT9, TRPM2 (ADP-ribose diphosphatase activity; Catalysis of the reaction: ADP-ribose + H2O = AMP + D-ribose 5-phosphate. (Gene Ontology, GO_0047631))
PRKAA1, PRKACB, PRKACG, PRKAG1, PRKCA, PRKX (cAMP-dependent protein kinase activity; Catalysis of the reaction: ATP + a protein = ADP + a phosphoprotein. This reaction requires the presence of cAMP. (Gene Ontology, GO_0004691))
ENOPH1 (acireductone synthase activity; Catalysis of the reactions: 5-(methylthio)-2,3-dioxopentyl phosphate + H2O = 1,2-dihydroxy-5-(methylthio)pent-1-en-3-one + phosphate; (1a) 5-(methylthio)-2,3-dioxopentyl phosphate = 2-hydroxy-5-(methylthio)-3-oxopent-1-enyl phosphate; (1b) 2-hydroxy-5-(methylthio)-3-oxopent-1-enyl phosphate + H2O = 1,2-dihydroxy-5-(methylthio)pent-1-en-3-one + phosphate. (Gene Ontology, GO_0043874))
